Set: ANTISACCADE TASK SCORE
Species: Homo sapiens
Database: Enrichr library GWAS Catalog 2025
Set type: genes mapped to variants associated with a trait
Resource: https://www.ebi.ac.uk/gwas

Genes (19):
- AKT3 (AKT serine/threonine kinase 3)
- ATP6V1C1 (ATPase H+ transporting V1 subunit C1)
- CACNB2 (calcium voltage-gated channel auxiliary subunit beta 2)
- CNST (consortin, connexin sorting protein)
- HLA-DRB1 (major histocompatibility complex, class II, DR beta 1)
- HNRNPF (heterogeneous nuclear ribonucleoprotein F)
- MSRB3 (methionine sulfoxide reductase B3)
- OR13C9 (olfactory receptor family 13 subfamily C member 9)
- PHC1 (polyhomeotic homolog 1)
- PIF1 (PIF1 5'-to-3' DNA helicase)
- PIK3CG (phosphatidylinositol-4,5-bisphosphate 3-kinase catalytic subunit gamma)
- PRUNE2 (prune homolog 2 with BCH domain)
- RBMS3 (RNA binding motif single stranded interacting protein 3)
- SEMA6D (semaphorin 6D)
- SERTAD2 (SERTA domain containing 2)
- SRP9 (signal recognition particle 9)
- TCF20 (transcription factor 20)
- WSCD2 (WSC domain sialate O sulfotransferase 2)
- ZNF281 (zinc finger protein 281)
